Organism: Homo sapiens
Source: Harmonizome dataset CTD Gene-Chemical Interactions
Set type: chemical
Association: gene-chemical associations by manual literature curation
Measurement: association by literature curation

Genes (7):
- GRIN2B (glutamate ionotropic receptor NMDA type subunit 2B)
- BCL2 (BCL2 apoptosis regulator)
- NOS2 (nitric oxide synthase 2)
- IL6 (interleukin 6)
- BAX (BCL2 associated X, apoptosis regulator)
- STAT3 (signal transducer and activator of transcription 3)
- TNF (tumor necrosis factor)

Gene list: praeruptorin C
Link: http://ctdbase.org/detail.go?type=chem&acc=C058808
